Organism: Mycobacterium tuberculosis H37Rv
Source: iModulonDB, dataset modulome
Method: independent component analysis of an RNA expression compendium
Expression variance explained: 0.61%

Member genes:
- Rv0560c: benzoquinone methyltransferase [Secondary metabolites biosynthesis, transport, and catabolism]
- Rv1303: hypothetical protein [Function unknown]
- atpB (Rv1304): ATP synthase subunit A [Energy production and conversion]
- Rv1456c: antibiotic ABC transporter permease [Post-translational modification, protein turnover,and chaperones]
- cydC (Rv1620c): cytochrome biosyntheisis ABC transporter ATP-binding protein/permease CydC [Defense mechanisms]
- cydD (Rv1621c): cytochrome biosyntheisis ABC transporter ATP-binding protein/permease CydD [Defense mechanisms]
- cydB (Rv1622c): cytochrome D ubiquinol oxidase subunit II CydB [Energy production and conversion]
- cydA (Rv1623c): cytochrome D ubiquinol oxidase subunit I CydA [Energy production and conversion]
- blaI (Rv1846c): transcriptional repressor BlaI [Transcription]
- sigC (Rv2069): ECF RNA polymerase sigma factor SigC [Transcription]
- lat (Rv3290c): L-lysine-epsilon aminotransferase [Amino acid transport and metabolism]

iModulon: Blal iModulon
Regulator: blaI
Function: Transcription regulator that regulates genes associated with antibiotic transport, detoxification, and cell wall function
Category: Antibiotic
Overlap with the known regulon: precision 0%, recall 0%
